# HT1376_URINARY_TRACT

Organism: Homo sapiens
Source: Harmonizome dataset CCLE Cell Line Proteomics
Set type: cell line
Association: gene-cell line associations by differential expression of genes across cell lines
Measurement: protein expression by mass spectrometry

Bladder Urothelial Carcinoma cell line (Cancer Cell Line Encyclopedia)

Genes (307):
BMPR1A, TGFBI, COX15, LCP1, L3MBTL3, TIFA, TXNDC17, CHKB, ZNF408, TPM1, SYNM, ZNF639, IKZF4, SYNGR1, NDEL1, MRPS25, COL5A2, PDLIM7, ACOT4, ZNF496, STRN3, ZNRF2, TMEM258, CPA4, NDRG3,
GATAD1, CD82, TBC1D13, FAHD1, RCC1L, FAM193A, MGST1, RUSC1, UBQLN1, DCTD, RBMXL3, RNASEH2C, HLA-DPA1, PTPRE, CNOT8, BANF1, MEIS1, NEXN, GPN2, BRIX1, ATG4A, RAB1A, MRPL36, LLGL2, CWC27,
IER3IP1, MIMS2, CTU1, NUDT14, NDUFAF5, SLC29A2, IFT88, FARP1, ZFP64, IVNS1ABP, UIMC1, COA1, LASP1, RBM27, IFRD2, PRKAB1, PSIP1, RBM26, RAP1GAP2, ADPRS, RBM10, DOCK4, CCDC97, ATXN7L1, TNIK,
SMAD3, SSR1, ZNHIT3, DDAH2, ISG20, DDX23, HSPA9, PABPC1, MSI1, USP47, TRAK2, RANBP3, RRP1, B4GALT5, ESS2, ATG5, BLMH, CHML, TTC38, ECH1, PRCP, HNRNPU, EHMT2, PHB1, MAP2,
SV2A, ALPL, PSMG3, TAB1, REEP6, BID, MVD, CA8, CPNE3, PRKCSH, UBE2R2, SYNPO, ERH, YAF2, ANKK1, UBR3, APH1A, SYNGAP1, TRIM13, KIF2C, ENOX1, HLA-A, OXA1L, SORD, ALDH7A1,
ITGB2, RBM14, HLA-DMB, SLC25A21, MTSS1, WDR41, PPP1R15B, PFKL, RAB5A, LOXL2, DUSP22, RNF11, SUCLG1, CEP63, FRMPD3, CAPN5, R3HDM4, PTPN1, NR2C1, ENO1, MSANTD4, DDX3Y, RB1, TCEANC2, SCHIP1,
ACAD8, PPP1R3D, ARID1A, CIAO2B, SLC8A1, HUS1, EPN1, INTS8, GOLGA5, SIPA1, COMMD9, NUDT19, STXBP6, SMNDC1, MYDGF, RAB3IL1, ZNF507, LSM12, CDC25B, TMEM65, CNBP, ZNF503, APOC1, TRAPPC2, IDH2,
HOMER1, BABAM1, BIRC5, PDK1, SLC16A7, NACC1, TUBA1B, NUCB1, CCDC86, NFE2L2, LRP2, NANP, ELK1, TPM2, MARS2, GRAMD1B, SRSF3, ANXA2, ITM2C, GRPEL1, RAB11A, GFOD2, RAB5IF, MAPKAP1, TRAPPC14,
PGM2L1, PSAP, THUMPD2, TEAD2, ATP5F1D, ITPKA, PRMT6, VTA1, PRDX2, MRPS12, ADD1, MTX2, EMC10, CIB1, LPCAT2, LPGAT1, CHSY1, PPME1, MRPL50, A2M, NUDT2, NR2F1, KBTBD11, TRNT1, IWS1,
PAWR, NHSL1, PTPRC, LARP6, ALDH1A3, ETFB, MPDU1, F2, PEPD, DPEP1, HADHA, STEAP3, GRWD1, GALNS, BIN1, DGKE, TCOF1, HYCC2, MAFK, TMEM38B, HLA-C, MAGED2, HOXB9, MRPL14, ATP5IF1,
NECAP1, TAF8, KRT10, KLF4, DNAJC9, TRIM25, TFG, ZNF597, ARMCX1, NFU1, ASPSCR1, PRDX1, FAM117B, RRM1, ARHGAP17, ARHGAP1, PPP1CB, ARL13B, KIF2A, PSMB2, HSF1, SELENON, RAI14, TMA7, BAZ1A,
PPM1F, COMMD5, DES, CCNL2, GPATCH8, HSPA8, RAB28, MIER3, PHF20, CLINT1, EDC3, PLEKHB2, JPT1, DICER1, RPS15, POLR3A, THOC5, TPBG, PLCD1, LIFR, TASOR, CRACR2A, METAP1D, ZBED3, COPS6,
EPRS1, HOXD9, PRDX3, DHRS4, NECTIN2, TRIM21, PRSS8

Link: https://depmap.org/portal/cell_line/HT1376_URINARY_TRACT
